Organism: Homo sapiens
Source: Gene Ontology annotations
Aspect: biological process
Further genes annotated only to more specific terms: 5385
Evidence codes: IEP expression pattern

Genes annotated directly (1):
- AKR1C3 (aldo-keto reductase family 1 member C3): involved in, IEP PMID:18641923

GO term: macromolecule metabolic process
The chemical reactions and pathways involving macromolecules, any molecule of high relative molecular mass, the structure of which essentially comprises the multiple repetition of units derived, actually or conceptually, from molecules of low relative molecular mass.
Identifier: GO:0043170
Synonyms: biopolymer metabolic process; macromolecule metabolism; organismal macromolecule metabolism
Parent terms: is a metabolic process
Child terms with annotated genes: polysaccharide metabolic process (49); aminoglycan metabolic process (72); lipopolysaccharide metabolic process (1); macromolecule catabolic process (1109); macromolecule biosynthetic process (3019); protein metabolic process (3256); receptor metabolic process (42); macromolecule modification (1606); nucleic acid metabolic process (2273); ATP generation from poly-ADP-D-ribose (4)
